developmental and epileptic encephalopathy, 6A
Homo sapiens, GenCC gene-disease validity submissions

Identifier: MONDO:0100079

Genes (1):
- SCN1A (sodium voltage-gated channel alpha subunit 1): definitive (autosomal dominant, Ambry Genetics); strong (autosomal dominant, Labcorp Genetics (formerly Invitae)) PMID:17347258 PMID:18930999; definitive (autosomal dominant, Laboratory for Molecular Medicine)
